GO term: ribonucleoside triphosphate catabolic process
Species: Gallus gallus
Database: Gene Ontology annotations
Description: The chemical reactions and pathways resulting in the breakdown of a ribonucleoside triphosphate, a compound consisting of a nucleobase linked to a ribose sugar esterified with triphosphate on the sugar.
Identifier: GO:0009203
Synonyms: ribonucleoside triphosphate breakdown; ribonucleoside triphosphate catabolism; ribonucleoside triphosphate degradation
Parent terms: is a nucleoside phosphate catabolic process
Child terms with annotated genes: pyrimidine ribonucleoside triphosphate catabolic process (1)
Aspect: biological process
Evidence codes: IBA biological aspect of ancestor; IDA direct assay; IEA electronic annotation; ISS sequence or structural similarity

Genes annotated directly (3):
- ENTPD2 (ectonucleoside triphosphate diphosphohydrolase 2): involved in, IBA; IEA; ISS
- ENTPD3 (ectonucleoside triphosphate diphosphohydrolase 3): involved in, IBA; IEA
- ENTPD8 (ectonucleoside triphosphate diphosphohydrolase 8): involved in, IDA PMID:16101300; IBA

Genes annotated directly: involved in, IBA (6):
- ENTPD4 (ectonucleoside triphosphate diphosphohydrolase 4)
- ENTPD7 (ectonucleoside triphosphate diphosphohydrolase 7)
- ENTPD8L2 (ectonucleoside triphosphate diphosphohydrolase 8 like 2)
- ENTPD8L1 (ectonucleoside triphosphate diphosphohydrolase 8 like 1)
- ENTPD1 (ectonucleoside triphosphate diphosphohydrolase 1)
- ENTPD2L (ectonucleoside triphosphate diphosphohydrolase 2 like)
